# protein localization to adherens junction (GO:0071896)

Organism: Danio rerio
Source: FishEnrichr library GO Biological Process GeneRIF
Set type: genes linked to the term through PubMed papers that mention both

Genes (11):
nme2b.2, nme2a, cdh2, crb2b, nme2b.1, pals1a, crb2a, cdh1, 192346, crb1, jupa
